GO term: tryptophan 5-monooxygenase activity
Species: Xenopus tropicalis
Database: Gene Ontology annotations
Description: Catalysis of the reaction: L-tryptophan + tetrahydrobiopterin + O2 = 5-hydroxy-L-tryptophan + 4-alpha-hydroxytetrahydrobiopterin + H2O.
Identifier: GO:0004510
Synonyms: L-tryptophan hydroxylase activity
Parent terms: is a oxidoreductase activity, acting on paired donors, with incorporation or reduction of molecular oxygen, reduced pteridine as one donor, and incorporation of one atom of oxygen
Aspect: molecular function
Evidence codes: IBA biological aspect of ancestor; IEA electronic annotation

Genes annotated directly (1):
- tph2 (tryptophan hydroxylase 2): enables, IEA; IBA
